Organism: Saccharomyces cerevisiae S288C
Source: Alliance of Genome Resources disease annotations
Evidence codes: IMP mutant phenotype; ISS sequence or structural similarity

Associated genes (1):
- MSH2 (mismatch repair ATPase MSH2): implicated, IMP PMID:33848333; ISS based on MSH2 (Hsa) PMID:33848333

Disease: hereditary nonpolyposis colorectal cancer type 8
A Lynch syndrome that has material basis in heterozygous deletion of the 3' part of the EPCAM gene and intergenic regions adjacent to the MSH2 gene on chromosome 2p21. This results in transcriptional read-through and silencing of MSH2 in tissues expressing EPCAM.
Identifier: DOID:0070270
Synonyms: HNPCC8; LYNCH SYNDROME 8
Parent terms: is a chromosomal deletion syndrome; is a Lynch syndrome
